positive regulation of SMAD protein signal transduction
Xenopus laevis, Gene Ontology annotations

Any process that increases the rate, frequency or extent of SMAD protein signal transduction.

Identifier: GO:0060391
Parent terms: is a regulation of SMAD protein signal transduction; is a positive regulation of transmembrane receptor protein serine/threonine kinase signaling pathway; is a positive regulation of intracellular signal transduction
Regulates: positively regulates SMAD protein signal transduction
Aspect: biological process
Evidence codes: IMP mutant phenotype

Genes annotated directly (1):
- gdf6.L (growth differentiation factor 6 L homeolog): acts upstream of or within, IMP PMID:17010201
